microRNA set: regulation of systemic arterial blood pressure by norepinephrine-epinephrine (GO:0001993)
Species: Rattus norvegicus
Database: miEAA, GO Annotations indirect mature

microRNAs (1):
- rno-miR-30e-5p
